chemokine receptor binding
Homo sapiens, Harmonizome dataset GO Molecular Function Annotations 2025

Interacting selectively and non-covalently with any chemokine receptor. (Gene Ontology, GO_0042379)

Link: http://amigo.geneontology.org/amigo/term/GO:0042379
Set type: molecular function
Association: gene-molecular function associations from curated gene annotations
Measurement: association by literature curation

Genes (47):
C5 CCL1 CCL11 CCL13 CCL14 CCL15 CCL16 CCL18 CCL19 CCL2 CCL21 CCL22 CCL23 CCL24 CCL25 CCL26 CCL27 CCL28 CCL3 CCL3L1 CCL4 CCL4L1 CCL5 CCL7 CCL8
CCRL2 CKLF CX3CL1 CX3CR1 CXCL10 CXCL11 CXCL12 CXCL13 CXCL16 CXCL3 CXCL5 CXCL6 CXCL8 CXCL9 GPR15LG ITCH PF4 PF4V1 PPBP S100A14 XCL1 XCL2
